microRNA set: ACADVL
Species: Homo sapiens
Database: miEAA, NPInter precursor

microRNAs (3):
hsa-mir-216b hsa-mir-24-1 hsa-mir-98
